histone H3K14 deacetylase activity, hydrolytic mechanism
Candida parapsilosis CDC317, Gene Ontology annotations

Catalysis of the reaction: histone H3 N6-acetyl-L-lysine (position 14) + H2O = histone H3 L-lysine (position 14) + acetate. This reaction represents the removal of an acetyl group from lysine at position 14 of the histone H3 protein.

Identifier: GO:0031078
Synonyms: histone deacetylase activity (H3-K14 specific); histone H3-K14 deacetylase activity
Parent terms: is a histone H3K deacetylase activity; is a histone deacetylase activity, hydrolytic mechanism
Aspect: molecular function
Evidence codes: IEA electronic annotation

Genes annotated directly (3):
- RPD31 (histone deacetylase): enables, IEA
- CPAR2_803900 (uncharacterized protein): enables, IEA
- HDA1 (histone deacetylase): enables, IEA
